O-glycan processing (GO:0016266)
Caenorhabditis elegans, WormEnrichr library Coexpression Predicted GO Biological Process 2018

Set type: genes predicted for the term from their co-expression with genes already linked to it

Genes (165):
ast-1, cka-2, abch-1, aexr-2, unc-98, T06A4.1, inx-19, phy-4, ptr-1, asd-2, lgc-44, vab-3, wrt-1, mks-3, lpr-6, bro-1, Y71F9AR.2, lagr-1, Y18H1A.9, unc-6, osm-5, jbts-14, F36H9.5, ift-74, lgc-34,
ptr-4, W09D10.5, srh-303, lpr-1, W03F9.4, bre-1, gpa-17, bus-2, hlh-13, unc-42, rrc-1, mksr-1, dma-1, T09F5.1, vps-25, che-2, srh-67, hlh-6, exc-7, dct-14, mls-1, bus-17, tbx-2, mboa-1, F14B6.4,
mig-17, tba-6, bus-8, wrt-8, jkk-1, osm-6, aqp-4, pfut-1, lim-7, bed-3, inpp-1, ifta-2, ets-5, lpr-4, agmo-1, ceh-34, fax-1, glf-1, nmgp-1, F26E4.3, F11A10.6, ZK792.7, aptf-1, arl-3, acr-10,
ehn-3, mksr-2, daf-6, nphp-1, acr-11, sup-9, C47F8.3, unc-3, nas-6, acr-14, C30A5.10, tmem-218, pst-2, C14B9.3, cdf-2, bbs-2, daf-10, galt-1, uig-1, nhx-5, mps-2, F48F7.3, acr-7, ift-20, cav-2,
his-41, lin-44, clhm-1, mab-9, nhr-258, lgc-27, bbs-1, dyf-1, ceh-28, mks-2, bbs-8, dyf-18, cope-1, unc-115, tap-1, che-13, ric-19, W04G5.5, T15D6.5, osm-12, sym-2, erd-2.1, ptb-1, bus-22, F11E6.8,
eat-2, glr-8, twf-2, R09D1.13, plpp-1.2, C47F8.5, hlh-15, lgc-28, col-105, lev-1, unc-86, lin-11, tmem-231, T09E11.10, nstp-9, srh-244, C26C6.9, srh-187, T01D1.4, sgn-1, dhhc-11, bus-18, B0205.4, nhx-9, dyf-6,
K07C11.10, xbx-1, ceh-31, lgc-20, Y38C1AB.1, glct-3, sfrp-1, W03G11.3, ncap-1, ces-1, ceh-22, C56G2.4, atf-4, calf-1, T06C12.12
